Myoma
Homo sapiens, Harmonizome dataset DisGeNET Gene-Disease Associations

Link: https://www.disgenet.org/browser/0/1/0/C0027086
Set type: disease
Association: gene-disease associations curated from genetic association studies
Measurement: genetic association by data aggregation from genome-wide association and other genetic association studies

Genes (28):
CAV1, CRP, CYP19A1, CYP2B6, DNAJB7, ENG, ESR1, ESR2, FGF2, FGF7, GNAS, HMGA2, HOXA10, HOXA11, HPSE, LEP, LIF, MUC16, PAEP, PDGFA, PGR, PLAU, PLG, PRAP1, SERPINE1,
TERT, VEGFA, XRCC4
